Organism: Homo sapiens
Source: miEAA, KEGG mature (part 2 of 2)

microRNAs, continued:
hsa-miR-4760-5p, hsa-miR-190b-5p, hsa-miR-3660, hsa-miR-6807-5p, hsa-miR-125b-5p, hsa-miR-4772-3p, hsa-miR-4647, hsa-miR-1224-5p, hsa-miR-548ak, hsa-miR-3160-5p, hsa-miR-3149, hsa-miR-27a-5p, hsa-miR-4253, hsa-miR-548g-5p, hsa-miR-4526, hsa-miR-548v, hsa-miR-3117-5p, hsa-miR-1247-3p, hsa-miR-376a-3p, hsa-miR-4762-5p, hsa-miR-671-5p, hsa-miR-5590-5p, hsa-miR-5684, hsa-miR-4524b-5p, hsa-miR-3184-5p,
hsa-miR-3074-5p, hsa-miR-194-3p, hsa-miR-4258, hsa-miR-7850-5p, hsa-miR-15a-3p, hsa-miR-548j-5p, hsa-miR-4418, hsa-miR-4286, hsa-miR-887-3p, hsa-miR-659-3p, hsa-miR-326, hsa-miR-4300, hsa-miR-6846-3p, hsa-miR-487a-5p, hsa-miR-6513-5p, hsa-miR-204-5p, hsa-miR-3135b, hsa-miR-3134, hsa-miR-8089, hsa-miR-1910-5p, hsa-miR-657, hsa-miR-662, hsa-miR-526b-3p, hsa-miR-1282, hsa-miR-6785-3p,
hsa-miR-7856-5p, hsa-miR-8052, hsa-miR-2110, hsa-miR-4662b, hsa-miR-6827-3p, hsa-miR-6852-3p, hsa-miR-6883-3p, hsa-miR-519a-5p, hsa-miR-331-5p, hsa-miR-379-5p, hsa-miR-150-5p, hsa-miR-361-5p, hsa-miR-589-5p, hsa-miR-139-5p, hsa-miR-5584-5p, hsa-miR-889-5p, hsa-miR-124-5p, hsa-miR-1267, hsa-miR-4635, hsa-miR-5189-5p, hsa-miR-3925-5p, hsa-miR-1226-5p, hsa-miR-6849-3p, hsa-miR-6773-3p, hsa-miR-4273,
hsa-miR-605-3p, hsa-miR-26b-3p, hsa-miR-1287-5p, hsa-miR-7110-5p, hsa-miR-3657, hsa-miR-4651, hsa-miR-545-5p, hsa-miR-568, hsa-miR-3118, hsa-miR-512-5p, hsa-miR-7150, hsa-miR-548at-3p, hsa-miR-127-5p, hsa-miR-495-5p, hsa-miR-4676-3p, hsa-miR-3161, hsa-miR-10a-3p, hsa-miR-24-3p, hsa-miR-6804-5p, hsa-miR-605-5p, hsa-miR-182-5p, hsa-miR-3155b, hsa-miR-527, hsa-miR-34c-5p, hsa-miR-4292,
hsa-miR-1236-5p, hsa-miR-3921, hsa-miR-6808-5p, hsa-miR-3154, hsa-miR-33b-5p, hsa-miR-3180, hsa-miR-7158-3p, hsa-miR-6789-5p, hsa-miR-26a-5p, hsa-miR-4252, hsa-miR-223-5p, hsa-miR-4666a-5p, hsa-miR-151a-5p, hsa-miR-409-5p, hsa-miR-6778-3p, hsa-miR-486-5p, hsa-miR-4704-5p, hsa-miR-7973, hsa-miR-3202, hsa-miR-6776-5p, hsa-miR-6787-3p, hsa-miR-3143, hsa-miR-3689d, hsa-miR-802, hsa-miR-4724-5p,
hsa-miR-320b, hsa-miR-4800-5p, hsa-miR-4430, hsa-miR-6805-3p, hsa-miR-3714, hsa-miR-16-1-3p, hsa-miR-6082, hsa-miR-6777-3p, hsa-miR-655-5p, hsa-miR-642b-3p, hsa-miR-3122, hsa-miR-6757-5p, hsa-miR-548ae-5p, hsa-miR-1537-5p, hsa-miR-3613-3p, hsa-miR-4717-3p, hsa-miR-6073, hsa-miR-648, hsa-miR-4290, hsa-miR-548aw, hsa-miR-5092, hsa-miR-4786-3p, hsa-miR-488-3p, hsa-miR-96-5p, hsa-miR-3127-5p,
hsa-miR-6769b-3p, hsa-miR-370-5p, hsa-miR-5688, hsa-miR-3173-5p, hsa-miR-548x-3p, hsa-miR-4697-5p, hsa-miR-3688-3p, hsa-miR-624-5p, hsa-miR-1292-3p, hsa-miR-6738-3p, hsa-miR-3123, hsa-miR-1266-5p, hsa-miR-629-5p, hsa-miR-223-3p, hsa-miR-129-1-3p, hsa-miR-580-5p, hsa-miR-3156-5p, hsa-miR-4742-5p, hsa-miR-558, hsa-miR-4778-5p, hsa-miR-126-5p, hsa-miR-186-5p, hsa-miR-28-3p, hsa-miR-564, hsa-miR-625-5p,
hsa-miR-193a-5p, hsa-miR-3928-5p, hsa-miR-6739-3p, hsa-miR-7515, hsa-miR-4423-5p, hsa-miR-185-5p, hsa-miR-4758-3p, hsa-miR-1205, hsa-miR-6088, hsa-miR-590-5p, hsa-miR-214-3p, hsa-miR-6769b-5p, hsa-miR-4786-5p, hsa-miR-99b-5p, hsa-miR-4743-5p, hsa-miR-4721, hsa-miR-892c-3p, hsa-miR-1275, hsa-miR-7108-3p, hsa-miR-3168, hsa-miR-8079, hsa-miR-339-3p, hsa-miR-7704, hsa-miR-6499-3p, hsa-miR-7113-5p,
hsa-miR-1185-1-3p, hsa-miR-452-5p, hsa-miR-188-5p, hsa-miR-222-5p, hsa-miR-6847-3p, hsa-miR-4662a-3p, hsa-miR-7854-3p, hsa-miR-548q, hsa-miR-302d-5p, hsa-miR-4728-3p, hsa-miR-4518, hsa-miR-6815-5p, hsa-miR-569, hsa-miR-30a-5p, hsa-miR-1912-3p, hsa-miR-891a-3p, hsa-miR-6783-5p, hsa-miR-451b, hsa-miR-5580-3p, hsa-miR-208b-5p, hsa-miR-6836-5p, hsa-miR-4708-3p, hsa-miR-342-5p, hsa-miR-4480, hsa-miR-4727-5p,
hsa-miR-320a-3p, hsa-miR-376c-3p, hsa-let-7f-2-3p, hsa-miR-7851-3p, hsa-miR-6856-5p, hsa-miR-128-3p, hsa-miR-3936, hsa-miR-4456, hsa-miR-3927-3p, hsa-miR-4668-3p, hsa-miR-5010-3p, hsa-miR-362-3p, hsa-miR-6821-3p, hsa-miR-3130-5p, hsa-miR-6885-3p, hsa-miR-2052, hsa-miR-641, hsa-miR-4326, hsa-miR-199a-5p, hsa-miR-4329, hsa-miR-6810-3p, hsa-miR-28-5p, hsa-miR-6745, hsa-miR-7109-3p, hsa-miR-4694-3p,
hsa-miR-18a-5p, hsa-miR-1185-5p, hsa-miR-7156-5p, hsa-miR-4723-5p, hsa-miR-492, hsa-miR-93-3p, hsa-miR-6130, hsa-miR-1293, hsa-miR-7160-5p, hsa-miR-4757-5p, hsa-miR-6769a-5p, hsa-miR-653-5p, hsa-miR-519b-3p, hsa-miR-199b-3p, hsa-miR-4319, hsa-miR-4511, hsa-miR-5589-3p, hsa-miR-103a-2-5p, hsa-miR-4764-5p, hsa-miR-3151-5p, hsa-miR-6779-3p, hsa-miR-3649, hsa-miR-212-3p, hsa-miR-296-5p, hsa-miR-1976,
hsa-miR-6502-3p, hsa-miR-6864-3p, hsa-miR-548a-5p, hsa-miR-4536-5p, hsa-miR-218-1-3p, hsa-miR-508-3p, hsa-miR-497-5p, hsa-miR-6884-3p, hsa-miR-323a-5p, hsa-miR-8077, hsa-miR-6868-3p, hsa-miR-4472, hsa-miR-1321, hsa-miR-4428, hsa-miR-7162-5p, hsa-miR-3648, hsa-miR-6730-3p, hsa-miR-4269, hsa-miR-618, hsa-miR-3685, hsa-miR-8057, hsa-miR-4450, hsa-miR-556-5p, hsa-let-7f-1-3p, hsa-miR-509-3-5p,
hsa-miR-5002-3p, hsa-miR-7159-5p, hsa-miR-520c-5p, hsa-miR-373-3p, hsa-miR-4453, hsa-miR-3916, hsa-miR-3689e, hsa-miR-1289, hsa-miR-6514-3p, hsa-miR-6893-5p, hsa-miR-1291, hsa-miR-548c-3p, hsa-miR-6801-3p, hsa-miR-876-5p, hsa-miR-4438, hsa-miR-644a, hsa-miR-4490, hsa-miR-8060, hsa-miR-663a, hsa-miR-616-3p, hsa-miR-188-3p, hsa-miR-571, hsa-miR-5190, hsa-miR-3163, hsa-miR-6792-5p,
hsa-miR-6842-3p, hsa-miR-4747-5p, hsa-miR-30b-3p, hsa-miR-4688, hsa-miR-6883-5p, hsa-miR-510-5p, hsa-miR-4287, hsa-miR-124-3p, hsa-miR-23a-3p, hsa-miR-548ar-5p, hsa-miR-6843-3p, hsa-miR-181b-3p, hsa-miR-6760-3p, hsa-miR-874-3p, hsa-miR-489-3p, hsa-miR-365b-3p, hsa-miR-1256, hsa-miR-2276-5p, hsa-miR-668-5p, hsa-miR-29a-5p, hsa-miR-4713-5p, hsa-miR-301b-5p, hsa-miR-1972, hsa-miR-5704, hsa-miR-432-5p,
hsa-miR-1301-5p, hsa-miR-4726-3p, hsa-miR-885-5p, hsa-miR-548z, hsa-miR-4765, hsa-miR-340-3p, hsa-miR-8065, hsa-miR-297, hsa-miR-6733-3p, hsa-miR-4263, hsa-miR-4659a-5p, hsa-miR-548a-3p, hsa-miR-142-5p, hsa-miR-4716-3p, hsa-miR-4489, hsa-miR-520e-3p, hsa-miR-106b-3p, hsa-miR-599, hsa-miR-6748-3p, hsa-miR-6083, hsa-miR-636, hsa-miR-30e-5p, hsa-miR-4488, hsa-miR-4680-5p, hsa-miR-548aj-3p,
hsa-miR-455-5p, hsa-miR-506-5p, hsa-miR-6833-3p, hsa-miR-6826-3p, hsa-miR-1252-3p, hsa-miR-6870-5p, hsa-miR-4720-3p, hsa-miR-4684-3p, hsa-miR-4257, hsa-miR-6845-3p, hsa-miR-219a-5p, hsa-miR-3170, hsa-miR-615-3p, hsa-miR-6502-5p, hsa-miR-5008-5p, hsa-miR-4781-5p, hsa-miR-873-3p, hsa-miR-4703-3p, hsa-miR-6780b-5p, hsa-miR-4311, hsa-miR-3651, hsa-miR-6503-5p, hsa-miR-4653-3p, hsa-miR-664a-5p, hsa-miR-6764-3p,
hsa-miR-6877-5p, hsa-miR-519c-5p, hsa-miR-6720-5p, hsa-miR-664b-3p, hsa-miR-759, hsa-miR-3914, hsa-miR-6823-5p, hsa-miR-6511b-5p, hsa-miR-302c-3p, hsa-miR-6761-5p, hsa-miR-1270, hsa-miR-3617-5p, hsa-miR-8086, hsa-miR-1268b, hsa-miR-4659b-5p, hsa-miR-609, hsa-miR-4460, hsa-miR-3663-3p, hsa-miR-513a-5p, hsa-miR-21-3p, hsa-miR-520f-3p, hsa-miR-4673, hsa-miR-3678-5p, hsa-miR-330-3p, hsa-miR-493-3p,
hsa-miR-924, hsa-miR-202-5p, hsa-miR-1915-5p, hsa-miR-449b-3p, hsa-miR-6770-5p, hsa-miR-6768-5p, hsa-miR-593-5p, hsa-miR-218-5p, hsa-miR-522-5p, hsa-miR-6781-3p, hsa-miR-6747-3p, hsa-miR-3140-5p, hsa-miR-6794-3p, hsa-miR-4680-3p, hsa-miR-383-3p, hsa-miR-766-3p, hsa-miR-5681a, hsa-miR-6738-5p, hsa-miR-362-5p, hsa-miR-1295a, hsa-miR-4735-5p, hsa-miR-1199-3p, hsa-miR-6754-5p, hsa-miR-4654, hsa-miR-4685-3p,
hsa-miR-3188, hsa-miR-548ay-3p, hsa-miR-4317, hsa-miR-3666, hsa-miR-548ai, hsa-miR-548aj-5p, hsa-miR-6764-5p, hsa-miR-892a, hsa-miR-1468-3p, hsa-miR-6867-3p, hsa-miR-6752-3p, hsa-miR-148a-5p, hsa-miR-4524b-3p, hsa-miR-4743-3p, hsa-miR-3125, hsa-miR-192-5p, hsa-miR-553, hsa-miR-330-5p, hsa-miR-6085, hsa-miR-9-5p, hsa-miR-181b-2-3p, hsa-miR-6831-5p, hsa-miR-4645-3p, hsa-miR-340-5p, hsa-miR-484,
hsa-miR-4679, hsa-miR-487a-3p, hsa-miR-107, hsa-miR-3177-5p, hsa-miR-29c-3p, hsa-miR-5591-5p, hsa-miR-504-5p, hsa-miR-186-3p, hsa-miR-6806-3p, hsa-miR-6722-3p, hsa-miR-6728-5p, hsa-miR-19a-5p, hsa-miR-125b-2-3p, hsa-miR-5681b, hsa-miR-600, hsa-miR-7977, hsa-miR-1271-3p, hsa-miR-1266-3p, hsa-miR-575, hsa-miR-885-3p, hsa-miR-4539, hsa-miR-548u, hsa-miR-4784, hsa-miR-548l, hsa-miR-3142,
hsa-miR-579-3p, hsa-miR-548az-3p, hsa-miR-6888-5p, hsa-miR-6744-3p, hsa-miR-4666a-3p, hsa-miR-585-5p, hsa-miR-487b-3p, hsa-miR-4649-5p, hsa-miR-199b-5p, hsa-miR-194-5p, hsa-miR-412-3p, hsa-miR-19b-2-5p, hsa-miR-449a, hsa-miR-920, hsa-miR-632, hsa-miR-4643, hsa-miR-1915-3p, hsa-miR-381-3p, hsa-miR-4299, hsa-miR-4633-3p, hsa-miR-3662, hsa-miR-6513-3p, hsa-miR-422a, hsa-miR-518e-5p, hsa-miR-493-5p,
hsa-miR-2909, hsa-miR-6814-5p, hsa-miR-4530, hsa-miR-301b-3p, hsa-miR-200a-5p, hsa-miR-3620-3p, hsa-miR-576-5p, hsa-miR-4261, hsa-miR-548p, hsa-miR-6080, hsa-miR-6089, hsa-miR-199a-3p, hsa-miR-378h, hsa-miR-6891-3p, hsa-miR-6722-5p, hsa-miR-4420, hsa-miR-302f, hsa-miR-664a-3p, hsa-miR-136-5p, hsa-miR-3655, hsa-miR-4717-5p, hsa-miR-3178, hsa-miR-513c-3p, hsa-miR-29c-5p, hsa-miR-4435,
hsa-miR-656-5p, hsa-miR-3907, hsa-miR-6880-5p, hsa-miR-4794, hsa-miR-6772-3p, hsa-miR-3065-3p, hsa-miR-6832-5p, hsa-miR-30c-1-3p, hsa-miR-6895-3p, hsa-miR-423-3p, hsa-miR-4777-3p, hsa-miR-4729, hsa-miR-518a-5p, hsa-miR-211-3p, hsa-miR-455-3p, hsa-let-7c-5p, hsa-miR-1272, hsa-miR-501-3p, hsa-miR-3192-3p, hsa-miR-3614-3p, hsa-miR-2116-3p, hsa-miR-548b-3p, hsa-miR-4531, hsa-miR-512-3p, hsa-miR-659-5p,
hsa-miR-616-5p, hsa-miR-6845-5p, hsa-miR-574-5p, hsa-miR-6074, hsa-miR-324-3p, hsa-miR-431-5p, hsa-miR-6516-5p, hsa-miR-130a-5p, hsa-miR-4655-5p, hsa-miR-5698, hsa-miR-1290, hsa-miR-6884-5p, hsa-miR-670-5p, hsa-miR-6771-3p, hsa-miR-3927-5p, hsa-miR-3190-3p, hsa-miR-3686, hsa-miR-625-3p, hsa-miR-548ad-3p, hsa-miR-4515, hsa-miR-370-3p, hsa-miR-342-3p, hsa-miR-5186, hsa-miR-4723-3p, hsa-miR-619-3p,
hsa-miR-3182, hsa-miR-5187-3p, hsa-miR-877-3p, hsa-miR-6500-3p, hsa-miR-6809-5p, hsa-miR-1207-5p, hsa-miR-6835-3p, hsa-miR-495-3p, hsa-miR-6819-3p, hsa-miR-6728-3p, hsa-miR-6763-3p, hsa-miR-6755-3p, hsa-miR-637, hsa-miR-101-3p, hsa-miR-454-5p, hsa-miR-4500, hsa-miR-6736-5p, hsa-miR-5000-3p, hsa-miR-6795-3p, hsa-miR-10a-5p, hsa-miR-7976, hsa-miR-4486, hsa-miR-211-5p, hsa-miR-30b-5p, hsa-miR-643,
hsa-miR-6508-3p, hsa-miR-5591-3p, hsa-miR-4649-3p, hsa-miR-6078, hsa-miR-424-5p, hsa-miR-548aq-5p, hsa-miR-374a-5p, hsa-miR-550b-2-5p, hsa-miR-6072, hsa-miR-25-3p, hsa-miR-661, hsa-miR-154-3p, hsa-miR-4802-3p, hsa-miR-6865-5p, hsa-miR-7845-5p, hsa-miR-19a-3p, hsa-miR-371a-5p, hsa-miR-767-5p, hsa-miR-20b-3p, hsa-miR-128-1-5p, hsa-miR-3150b-3p, hsa-miR-4793-3p, hsa-miR-217-5p, hsa-miR-3622a-5p, hsa-miR-374a-3p,
hsa-miR-4733-3p, hsa-miR-544a, hsa-miR-155-5p, hsa-miR-4310, hsa-miR-3671, hsa-miR-1295b-5p, hsa-miR-5689, hsa-miR-6503-3p, hsa-miR-3692-3p, hsa-miR-195-3p, hsa-miR-3611, hsa-miR-520h, hsa-miR-4303, hsa-miR-4671-5p, hsa-miR-490-5p, hsa-miR-6796-5p, hsa-miR-92b-5p, hsa-miR-6890-3p, hsa-miR-6780b-3p, hsa-miR-3668, hsa-miR-5010-5p, hsa-miR-6829-3p, hsa-miR-196b-5p, hsa-miR-6506-5p, hsa-miR-4294,
hsa-miR-6824-3p, hsa-miR-301a-5p, hsa-miR-3652, hsa-miR-7153-3p, hsa-miR-3622b-3p, hsa-miR-4478, hsa-miR-4318, hsa-miR-320e, hsa-miR-6794-5p, hsa-miR-4803, hsa-miR-3960, hsa-miR-6838-5p, hsa-miR-4787-5p, hsa-miR-8054, hsa-miR-4773, hsa-miR-6501-3p, hsa-miR-6826-5p, hsa-miR-3126-5p, hsa-miR-1257, hsa-miR-6874-3p, hsa-miR-372-5p, hsa-miR-607, hsa-miR-6832-3p, hsa-miR-302d-3p, hsa-miR-7106-3p,
hsa-miR-6818-3p, hsa-miR-4309, hsa-miR-1237-5p, hsa-miR-4779, hsa-miR-3173-3p, hsa-miR-3187-3p, hsa-miR-526b-5p, hsa-miR-4742-3p, hsa-miR-3689a-5p, hsa-miR-6793-3p, hsa-miR-1305, hsa-miR-2277-3p, hsa-miR-134-3p, hsa-miR-4705, hsa-miR-143-3p, hsa-miR-6514-5p, hsa-miR-744-5p, hsa-miR-1911-5p, hsa-miR-6129, hsa-miR-3146, hsa-miR-4678, hsa-miR-18b-3p, hsa-miR-98-3p, hsa-miR-8066, hsa-miR-6516-3p,
hsa-miR-1297, hsa-miR-4799-5p, hsa-miR-29b-1-5p, hsa-miR-4782-3p, hsa-miR-1228-3p, hsa-miR-654-3p, hsa-let-7i-5p, hsa-miR-4510, hsa-miR-6812-3p, hsa-miR-8080, hsa-miR-32-5p, hsa-miR-4669, hsa-miR-483-3p, hsa-miR-1264, hsa-miR-4516, hsa-miR-190a-5p, hsa-miR-4720-5p, hsa-miR-487b-5p, hsa-miR-4281, hsa-miR-4297, hsa-miR-4711-3p, hsa-miR-3197, hsa-miR-1285-3p, hsa-miR-337-3p, hsa-miR-1-5p,
hsa-miR-888-5p, hsa-miR-526a-5p, hsa-miR-1276, hsa-miR-4711-5p, hsa-miR-4306, hsa-miR-8072, hsa-miR-196a-5p, hsa-miR-620, hsa-miR-141-5p, hsa-miR-1913, hsa-miR-5088-3p, hsa-miR-3121-3p, hsa-miR-6800-3p, hsa-miR-3133, hsa-miR-3679-5p, hsa-miR-4271, hsa-miR-1182, hsa-miR-1245b-3p, hsa-miR-4538, hsa-miR-187-3p, hsa-miR-1178-3p, hsa-miR-3622b-5p, hsa-miR-497-3p, hsa-miR-1283, hsa-miR-642b-5p,
hsa-miR-1244, hsa-miR-3155a, hsa-miR-3937, hsa-miR-548al, hsa-miR-3679-3p, hsa-miR-133b, hsa-miR-4452, hsa-miR-137-3p, hsa-miR-4283, hsa-miR-4796-3p, hsa-miR-4764-3p, hsa-miR-16-5p, hsa-miR-4693-3p, hsa-miR-6751-5p, hsa-miR-4301, hsa-miR-501-5p, hsa-miR-181c-5p, hsa-miR-938, hsa-miR-196a-3p, hsa-miR-541-5p, hsa-miR-4802-5p, hsa-miR-633, hsa-miR-3529-3p, hsa-miR-582-3p, hsa-miR-548d-3p,
hsa-miR-4695-5p, hsa-miR-1197, hsa-miR-4279, hsa-miR-1226-3p, hsa-miR-8082, hsa-miR-4496, hsa-miR-147a, hsa-miR-5003-3p, hsa-miR-4683, hsa-miR-1303, hsa-miR-6786-3p, hsa-miR-548w, hsa-miR-4477b, hsa-miR-1238-3p, hsa-miR-338-3p, hsa-miR-5696, hsa-miR-3616-5p, hsa-miR-8085, hsa-miR-4270, hsa-let-7b-5p, hsa-miR-642a-3p, hsa-miR-520a-5p, hsa-miR-491-5p, hsa-miR-335-3p, hsa-miR-141-3p,
hsa-miR-548ah-5p, hsa-miR-3922-5p, hsa-miR-5571-5p, hsa-miR-19b-3p, hsa-miR-5197-3p, hsa-miR-5195-5p, hsa-miR-1233-3p, hsa-miR-425-5p, hsa-miR-519e-5p, hsa-miR-3124-3p, hsa-miR-519c-3p, hsa-miR-555, hsa-miR-668-3p, hsa-miR-222-3p, hsa-miR-603, hsa-miR-6848-5p, hsa-miR-502-5p, hsa-miR-4514, hsa-miR-4707-5p, hsa-miR-4302, hsa-miR-466, hsa-miR-4699-3p, hsa-miR-20a-5p, hsa-miR-3619-3p, hsa-miR-182-3p,
hsa-miR-1273h-3p, hsa-miR-6870-3p, hsa-miR-3667-5p, hsa-miR-548ar-3p, hsa-miR-6770-3p, hsa-miR-519d-5p, hsa-miR-450a-1-3p, hsa-miR-3688-5p, hsa-miR-1231, hsa-miR-548au-3p, hsa-miR-504-3p, hsa-miR-433-5p, hsa-miR-3618, hsa-miR-134-5p, hsa-miR-3976, hsa-miR-4446-5p, hsa-miR-4498, hsa-miR-511-3p, hsa-miR-4433a-3p, hsa-miR-181c-3p, hsa-miR-6726-5p, hsa-miR-4517, hsa-miR-6165, hsa-miR-3605-3p, hsa-miR-6512-3p,
hsa-miR-675-3p, hsa-miR-5002-5p, hsa-miR-2054, hsa-miR-548k, hsa-miR-302b-5p, hsa-miR-6809-3p, hsa-miR-6716-5p, hsa-miR-300, hsa-miR-4774-3p, hsa-miR-1236-3p, hsa-miR-1260a, hsa-miR-5004-3p, hsa-miR-4712-5p, hsa-miR-7160-3p, hsa-miR-4323, hsa-miR-339-5p, hsa-miR-3924, hsa-miR-515-5p, hsa-miR-6804-3p, hsa-miR-593-3p, hsa-miR-6127, hsa-miR-514b-5p, hsa-miR-6508-5p, hsa-miR-548c-5p, hsa-miR-3692-5p,
hsa-miR-328-3p, hsa-miR-4434, hsa-miR-602, hsa-miR-6846-5p, hsa-miR-5197-5p, hsa-miR-3119, hsa-miR-31-5p, hsa-miR-190a-3p, hsa-miR-31-3p, hsa-miR-6892-3p, hsa-miR-2115-5p, hsa-miR-4481, hsa-miR-4730, hsa-miR-6771-5p, hsa-miR-6778-5p, hsa-miR-518e-3p, hsa-miR-520a-3p, hsa-miR-4465, hsa-miR-3167, hsa-miR-7162-3p, hsa-miR-4533, hsa-miR-548e-3p, hsa-miR-4793-5p, hsa-miR-3912-5p, hsa-miR-6810-5p,
hsa-miR-4709-5p, hsa-miR-221-5p, hsa-miR-7112-3p, hsa-miR-4725-5p, hsa-miR-6732-5p, hsa-miR-1179, hsa-miR-215-5p, hsa-miR-6729-3p, hsa-miR-1250-3p, hsa-miR-181a-2-3p, hsa-miR-4666b, hsa-let-7a-2-3p, hsa-miR-4448, hsa-miR-423-5p, hsa-miR-3689b-3p, hsa-miR-548d-5p, hsa-miR-4495, hsa-miR-3181, hsa-miR-4638-5p, hsa-miR-548ap-3p, hsa-miR-4760-3p, hsa-miR-4487, hsa-miR-4769-3p, hsa-miR-376a-5p, hsa-miR-29b-3p,
hsa-miR-1253, hsa-miR-338-5p, hsa-miR-6881-3p, hsa-miR-3158-5p, hsa-miR-548m, hsa-miR-6875-3p, hsa-miR-7114-5p, hsa-miR-424-3p, hsa-miR-8056, hsa-miR-548ao-3p, hsa-miR-552-5p, hsa-miR-147b-3p, hsa-miR-3978, hsa-miR-132-3p, hsa-miR-544b, hsa-miR-5191, hsa-miR-4741, hsa-miR-499a-5p, hsa-miR-500b-5p, hsa-miR-3159, hsa-miR-10b-5p, hsa-miR-6853-5p, hsa-miR-548t-5p, hsa-miR-5692b, hsa-miR-3659,
hsa-miR-378e, hsa-miR-214-5p, hsa-miR-5695, hsa-miR-503-5p, hsa-miR-4700-3p, hsa-miR-6828-5p, hsa-miR-302e, hsa-miR-4709-3p, hsa-miR-135b-5p, hsa-miR-6731-5p, hsa-miR-4424, hsa-miR-4640-5p, hsa-miR-6815-3p, hsa-miR-3183, hsa-miR-3689b-5p, hsa-miR-5691, hsa-miR-520b-3p, hsa-miR-548ah-3p, hsa-miR-8075, hsa-miR-509-5p, hsa-miR-6792-3p, hsa-miR-6811-3p, hsa-miR-764, hsa-miR-519a-3p, hsa-miR-628-3p,
hsa-miR-30d-3p, hsa-miR-4783-5p, hsa-miR-516b-3p, hsa-miR-6760-5p, hsa-miR-570-5p, hsa-miR-4684-5p, hsa-miR-3616-3p, hsa-miR-485-5p, hsa-miR-548am-3p, hsa-miR-505-5p, hsa-miR-4447, hsa-miR-7158-5p, hsa-miR-500a-3p, hsa-miR-5089-5p, hsa-miR-4324, hsa-miR-6734-5p, hsa-miR-4644, hsa-miR-4795-5p, hsa-miR-6740-5p, hsa-miR-5697, hsa-miR-6504-3p, hsa-miR-3179, hsa-miR-5699-5p, hsa-miR-181b-5p, hsa-miR-520g-5p,
hsa-miR-4328, hsa-miR-6715b-3p, hsa-miR-3663-5p, hsa-miR-4768-3p, hsa-miR-5006-5p, hsa-miR-3681-3p, hsa-miR-193b-5p, hsa-miR-6873-5p, hsa-miR-146b-5p, hsa-miR-1208, hsa-miR-548az-5p, hsa-miR-4781-3p

microRNA set: Alzheimer disease
